Organism: Homo sapiens
Source: miEAA, GO Annotations indirect mature

microRNAs (243):
hsa-miR-100-5p, hsa-miR-513c-3p, hsa-miR-4438, hsa-miR-520d-3p, hsa-miR-3199, hsa-miR-1305, hsa-miR-1911-3p, hsa-miR-365a-5p, hsa-miR-520g-3p, hsa-miR-15b-5p, hsa-miR-6848-3p, hsa-miR-1289, hsa-miR-520e-3p, hsa-miR-5571-5p, hsa-miR-192-5p, hsa-miR-3941, hsa-miR-302c-3p, hsa-miR-4632-5p, hsa-miR-196a-3p, hsa-miR-629-3p, hsa-miR-6822-3p, hsa-miR-4714-3p, hsa-miR-512-3p, hsa-miR-15a-5p, hsa-miR-7843-5p,
hsa-miR-4524a-3p, hsa-miR-4668-3p, hsa-miR-147a, hsa-let-7b-5p, hsa-miR-32-5p, hsa-miR-155-3p, hsa-miR-340-5p, hsa-miR-6079, hsa-miR-4719, hsa-miR-6885-3p, hsa-miR-26b-5p, hsa-miR-4524b-3p, hsa-miR-7-5p, hsa-miR-557, hsa-miR-4683, hsa-miR-7106-3p, hsa-miR-6735-5p, hsa-miR-1234-3p, hsa-miR-4755-3p, hsa-miR-106a-5p, hsa-miR-6843-3p, hsa-miR-372-3p, hsa-miR-302e, hsa-let-7c-5p, hsa-miR-6795-3p,
hsa-miR-4514, hsa-miR-5580-3p, hsa-miR-16-5p, hsa-miR-4701-5p, hsa-miR-4436b-3p, hsa-miR-520b-3p, hsa-miR-4282, hsa-miR-302d-3p, hsa-miR-3187-3p, hsa-miR-302a-3p, hsa-miR-515-5p, hsa-miR-1299, hsa-miR-1322, hsa-miR-199a-5p, hsa-miR-3148, hsa-miR-4433b-3p, hsa-miR-6823-5p, hsa-miR-6124, hsa-miR-411-5p, hsa-miR-4286, hsa-miR-17-5p, hsa-miR-4699-3p, hsa-miR-6128, hsa-miR-23b-3p, hsa-miR-6845-3p,
hsa-miR-3150b-3p, hsa-miR-875-3p, hsa-miR-4761-5p, hsa-miR-4784, hsa-miR-4688, hsa-miR-6875-3p, hsa-miR-30d-5p, hsa-miR-150-5p, hsa-miR-365b-5p, hsa-miR-146a-3p, hsa-miR-6887-3p, hsa-miR-93-5p, hsa-miR-5589-5p, hsa-miR-148b-3p, hsa-miR-18a-5p, hsa-miR-5702, hsa-miR-937-5p, hsa-miR-7845-5p, hsa-miR-4781-3p, hsa-miR-6516-3p, hsa-miR-195-5p, hsa-miR-3135a, hsa-miR-519d-3p, hsa-miR-922, hsa-miR-5011-5p,
hsa-miR-4423-3p, hsa-miR-3622a-5p, hsa-miR-519d-5p, hsa-miR-190a-3p, hsa-miR-320a-3p, hsa-miR-181a-2-3p, hsa-miR-93-3p, hsa-miR-6826-3p, hsa-miR-197-3p, hsa-miR-186-3p, hsa-miR-4999-5p, hsa-miR-4257, hsa-miR-6753-5p, hsa-miR-4435, hsa-miR-193b-3p, hsa-miR-3606-3p, hsa-miR-5693, hsa-miR-204-5p, hsa-miR-4538, hsa-miR-410-3p, hsa-miR-8052, hsa-miR-484, hsa-miR-603, hsa-miR-4747-5p, hsa-miR-4271,
hsa-miR-4265, hsa-miR-519e-5p, hsa-miR-5003-5p, hsa-miR-199b-5p, hsa-miR-8057, hsa-miR-128-3p, hsa-miR-30a-5p, hsa-miR-520a-3p, hsa-miR-196a-5p, hsa-miR-4724-5p, hsa-miR-4322, hsa-miR-218-5p, hsa-miR-4659a-3p, hsa-miR-760, hsa-miR-548au-3p, hsa-miR-4725-3p, hsa-miR-6833-3p, hsa-miR-10a-5p, hsa-miR-599, hsa-miR-186-5p, hsa-miR-3685, hsa-miR-3160-5p, hsa-miR-26a-5p, hsa-miR-548s, hsa-miR-588,
hsa-miR-4692, hsa-miR-6780b-5p, hsa-miR-4789-5p, hsa-miR-1825, hsa-miR-507, hsa-miR-6778-3p, hsa-miR-6504-3p, hsa-miR-4731-5p, hsa-miR-520h, hsa-miR-513b-3p, hsa-miR-331-3p, hsa-miR-19a-3p, hsa-miR-7151-3p, hsa-miR-4778-3p, hsa-miR-373-3p, hsa-miR-520c-3p, hsa-miR-99a-5p, hsa-miR-92b-3p, hsa-miR-8485, hsa-miR-671-5p, hsa-miR-3161, hsa-miR-500a-5p, hsa-miR-5196-5p, hsa-miR-3978, hsa-miR-1272,
hsa-miR-6807-5p, hsa-miR-125b-5p, hsa-miR-6847-5p, hsa-miR-6828-5p, hsa-miR-6888-5p, hsa-miR-185-5p, hsa-miR-501-5p, hsa-miR-3924, hsa-miR-3171, hsa-miR-4768-5p, hsa-miR-122-5p, hsa-miR-335-5p, hsa-miR-3124-3p, hsa-miR-4716-5p, hsa-miR-19b-3p, hsa-miR-4296, hsa-miR-4742-3p, hsa-miR-1-3p, hsa-miR-513a-3p, hsa-miR-20b-5p, hsa-miR-6783-5p, hsa-miR-362-3p, hsa-miR-5582-5p, hsa-miR-494-3p, hsa-miR-92a-3p,
hsa-miR-941, hsa-miR-644a, hsa-miR-4746-3p, hsa-miR-384, hsa-miR-3911, hsa-miR-590-3p, hsa-miR-4453, hsa-miR-5695, hsa-miR-411-3p, hsa-miR-3155b, hsa-miR-2467-3p, hsa-miR-3155a, hsa-miR-4533, hsa-miR-7110-3p, hsa-miR-935, hsa-miR-6817-3p, hsa-miR-6873-3p, hsa-miR-6832-5p, hsa-miR-7107-5p, hsa-miR-6757-3p, hsa-miR-574-5p, hsa-miR-433-3p, hsa-miR-942-5p, hsa-miR-4707-3p, hsa-miR-20a-5p,
hsa-miR-302b-3p, hsa-miR-526b-3p, hsa-miR-4766-5p, hsa-miR-4659b-3p, hsa-miR-1250-5p, hsa-miR-323a-5p, hsa-miR-7154-5p, hsa-miR-1228-3p, hsa-miR-6879-5p, hsa-miR-6867-5p, hsa-miR-3682-5p, hsa-miR-1281, hsa-miR-27b-5p, hsa-miR-106b-5p, hsa-miR-4775, hsa-miR-379-3p, hsa-miR-329-3p, hsa-miR-1197

microRNA set: intracellular sodium ion homeostasis (GO:0006883)
